# cGMP transport

Organism: Drosophila melanogaster
Source: Gene Ontology annotations
Aspect: biological process
Evidence codes: IMP mutant phenotype

The directed movement of cyclic GMP (cGMP), into, out of or within a cell.

Genes annotated directly (1):
- w (white): involved in, IMP PMID:18310115

Identifier: GO:0070731
Synonyms: cyclic GMP transport
Parent terms: is a guanine nucleotide transport; is a purine ribonucleotide transport; is a cyclic nucleotide transport
